GO term: positive regulation of mediator complex assembly
Species: Canis lupus familiaris
Database: Gene Ontology annotations
Description: Any process that activates or increases the frequency, rate or extent of mediator complex assembly.
Identifier: GO:2001178
Parent terms: is a positive regulation of protein-containing complex assembly; is a regulation of mediator complex assembly
Regulates: positively regulates mediator complex assembly
Aspect: biological process
Evidence codes: IEA electronic annotation

Genes annotated directly (1):
- MED25 (mediator complex subunit 25): involved in, IEA
